GO term: valine-tRNA ligase activity
Species: Mus musculus
Database: Gene Ontology annotations
Description: Catalysis of the reaction: L-valine + ATP + tRNA(Val) = L-valyl-tRNA(Val) + AMP + diphosphate + 2 H+.
Identifier: GO:0004832
Synonyms: valyl-tRNA synthetase activity
Parent terms: is a aminoacyl-tRNA ligase activity
Aspect: molecular function
Evidence codes: IBA biological aspect of ancestor; IEA electronic annotation; ISO sequence orthology; ISS sequence or structural similarity

Genes annotated directly (2):
- Vars1 (valyl-tRNA synthetase 1): enables, IEA; IBA; ISO
- Vars2 (valyl-tRNA synthetase 2, mitochondrial): enables, IEA; ISS; IBA; ISO
